Organism: Xenopus laevis
Source: Gene Ontology annotations
Aspect: molecular function
Evidence codes: IEA electronic annotation

Genes annotated directly: enables, IEA (25):
capn8.5.L, capn7.L, capn15.L, capn2.L, capn11.L, capn9.S, capn5.S, adgb.L, capn15.S, capn10l.L, capn8.L, capn6.L, capn8.3.L, capn8.4.L, XB5844015.L, capn13.L, capn11.S, capn13.S, capn9.L, capn8.2.L, capn12.L, capn1.L, capn5.L, capn2.S, capn3.L

GO term: calcium-dependent cysteine-type endopeptidase activity
Catalysis of the hydrolysis of nonterminal peptide bonds in a polypeptide chain by a mechanism using a cysteine residue at the enzyme active center, and requiring the presence of calcium.
Identifier: GO:0004198
Parent terms: is a cysteine-type endopeptidase activity
